Organism: Homo sapiens
Source: Harmonizome dataset GO Molecular Function Annotations 2023
Set type: molecular function
Association: gene-molecular function associations from curated gene annotations
Measurement: association by literature curation

Genes (9):
PDE3A, PDE11A, ADPRM, PDE4D, PDE3B, PDE10A, PDE5A, PDE9A, CNP

Gene list: cyclic-nucleotide phosphodiesterase activity
Catalysis of the reaction: a nucleoside cyclic phosphate + H2O = a nucleoside phosphate. (Gene Ontology, GO_0004112)
Link: http://amigo.geneontology.org/amigo/term/GO:0004112
